Organism: Homo sapiens
Source: TFLink, small- and large-scale evidence

Targets (3):
PRKN, BCL2, CASP3

Transcription factor: SIM2 (SIM bHLH transcription factor 2)
